Organism: Mus musculus
Source: MSigDB 2026.2.Mm, GO molecular function

Members (5):
Dlg4 Nrxn1 Nrxn2 Nrxn3 Sntg2

Gene set: GOMF_NEUROLIGIN_FAMILY_PROTEIN_BINDING
neuroligin family protein binding
Exact source: GO:0097109
